mosaic variegated aneuploidy syndrome 2
Xenopus tropicalis, Alliance of Genome Resources disease annotations

A mosaic variegated aneuploidy syndrome that is characterized by slowly before and after birth and typically normal head size and that has material basis in homozygous or compound heterozygous mutation in the CEP57 gene on chromosome 11q21.

Identifier: DOID:0080142
Synonyms: CEP57-RELATED CONDITION; MVA2
Parent terms: is a autosomal recessive disease; is a mosaic variegated aneuploidy syndrome
Evidence codes: IEA electronic annotation

Associated genes (1):
- cep57 (centrosomal protein 57kDa): implicated via orthology, IEA based on CEP57 (Hsa)
